Organism: Homo sapiens
Source: DSigDB
Evidence: PubChem bioassay activity

Targets (5):
- CXCL8 (C-X-C motif chemokine ligand 8): Potency 53.0804 uM
- HTT (huntingtin)
- NR0B1 (nuclear receptor subfamily 0 group B member 1)
- NR5A1 (nuclear receptor subfamily 5 group A member 1)
- SMN2 (survival of motor neuron 2, centromeric): Potency 10.0 uM; Potency 14.1254 uM

Compound: 5-BROMO-2'-DEOXYURIDINE
